Relations of Homo sapiens PCDH7 in MSigDB transcription factor motif sets, through Pathway Commons

PCDH7 has its expression controlled by CDX2; CEBPA; CEBPB; DDIT3; E4F1; ELF2; ESRRA; ETS1; ETS2; FOXN1; FOXO4; FOXQ1; GABPA; GABPB2; GATA1; HNF4A; HSF2; IRF1; LEF1; MAZ; MTF1; NF1; NR1H4; NR2F2; PAX2.
PCDH7 has its expression controlled by PAX8; PBX1; POU6F1; PPARA; PTF1A; SF1; SOX5; SRF; STAT1; STAT2; TCF3; TCF4; TFDP1; VDR; ZEB1; ZNF384.